Organism: Homo sapiens
Source: Enrichr library CCLE Proteomics 2020
Set type: proteins with high abundance in a cell line or tissue by mass spectrometry
Resource: https://portals.broadinstitute.org/ccle

Genes (156):
ECSCR, ETS2, ADAM19, SLC25A17, PANK3, VPS29, ARHGAP19, NEK4, CFAP97, STK3, KAT6A, CCNB1, LRR1, SLC15A1, UNC119, CIBAR1, RBP7, DNAJC21, POC1A, DLC1, RGS10, DOCK3, ZNF451, CSNK2A2, SIMC1,
SKP1, WDFY3, CEP135, DAPL1, DYSF, LONRF2, ESCO1, USP47, KLHL21, KLHL36, SDHA, FBXO44, CDH7, PM20D2, NISCH, EPHA10, DIAPH3, AP2A2, SLF2, SIPA1L3, SKA1, HSPA13, DGLUCY, DNA2, PAK4,
CASP3, SLC7A1, NABP1, DVL3, RUFY1, DCLK1, KCTD14, DONSON, GLO1, QTMAN, PSMD2, SAYSD1, OTOA, GCH1, SIRT2, DZIP3, HSP90AA1, MT1E, MED29, TXLNG, ACTN2, UAP1, CUBN, HMOX1, SMURF1,
PATL1, EPG5, PIKFYVE, FEZ2, ATP6V1C2, MAT1A, RASSF1, IMPACT, TBC1D5, MAGI2, SLC16A4, SAMD4B, STK33, CCNE2, NCAPG, SLC47A1, TTK, CTIF, ANAPC1, OSBPL1A, DENND6A, CHKA, SPOPL, TBC1D15, ERCC6,
USP51, DCTD, MT1L, PHLPP2, ETS1, ZNF286B, GANC, EIF3K, HIVEP1, C19orf33, DNPH1, NPHP3, BLTP3A, GNPDA1, CDC27, CHMP2B, SKA2, CPNE3, LYPD6B, NUF2, PEX7, NUP93, VPS35, SRPK1, MZT1,
CKAP5, AP5Z1, WWC2, MMS22L, BMERB1, AP5S1, IGLC2, ODC1, ANAPC4, RIMKLB, SELP, RPL26L1, BAD, WWC1, WASH6P, KICS2, USP10, IPO7, CFAP20, ETNK2, ZSWIM3, TRMT11, NME7, C2orf76, KPNB1,
ESPL1, TXNRD3, EIF3F, PIAS2, KLHL41, BRF2

Gene list: PATU8988T PANCREAS TenPx03
